Organism: Mus musculus
Source: Enrichr library CellMarker 2024
Set type: marker genes of a cell type
Resource: http://bio-bigdata.hrbmu.edu.cn/CellMarker/

Genes (9):
Irx1, Irx2, Mafb, Pou3f4, Pou6f2, Slc7a2, Sstr2, Ttr, Uba2

Set: Alpha Cell Pancreatic Islet Mouse
